Organism: Saccharomyces cerevisiae
Source: YeastEnrichr library GO Biological Process 2018
Set type: genes annotated to a Gene Ontology biological process

Genes (29):
ABF2, ACT1, ADY3, ARC15, ARC18, ARC19, ARC35, ARP2, ARP3, BUL1, DNM1, GEM1, MDM1, MDM12, MDM20, MDM31, MDM32, MDM36, MMR1, MYO2, NAT3, NUM1, OLE1, PHB1, PHB2,
PTC1, TPM1, TPM2, YPT11

Gene set: mitochondrion distribution (GO:0048311)
